GO term: fructose-1-phosphatase activity
Species: Drosophila melanogaster
Database: Gene Ontology annotations
Description: Catalysis of the reaction: beta-D-fructose 1-phosphate + H2O = D-fructose + phosphate.
Identifier: GO:0103026
Parent terms: is a phosphatase activity
Aspect: molecular function
Evidence codes: IEA electronic annotation

Genes annotated directly (3):
- CG11474 (uncharacterized protein): enables, IEA
- CG4161 (uncharacterized protein): enables, IEA
- CG11475 (uncharacterized protein): enables, IEA
